Organism: Homo sapiens
Source: Gene Ontology annotations
Aspect: biological process
Evidence codes: IBA biological aspect of ancestor; IDA direct assay; IEA electronic annotation; IGI genetic interaction; IMP mutant phenotype; ISS sequence or structural similarity; TAS traceable author statement

Genes annotated directly (15):
- EDN3 (endothelin 3): involved in, IDA PMID:2649896
- MIR1-1 (microRNA 1-1): involved in, ISS
- ADM2 (adrenomedullin 2): involved in, IBA
- ADM5 (adrenomedullin 5 (putative)): involved in, IBA
- EDN2 (endothelin 2): involved in, IDA PMID:2649896
- EDN1 (endothelin 1): involved in, IDA PMID:2649896
- SCN3B (sodium voltage-gated channel beta subunit 3): involved in, ISS; IEA
- RYR2 (ryanodine receptor 2): involved in, ISS (occurs in cardiac muscle cell)
- HRC (histidine rich calcium binding protein): involved in, IGI with UniProtKB:B9EIW1 PMID:24125847
- ATP2A2 (ATPase sarcoplasmic/endoplasmic reticulum Ca2+ transporting 2): involved in, TAS PMID:22679139
- NPPA (natriuretic peptide A): involved in, IMP PMID:19646991
- PDE4D (phosphodiesterase 4D): involved in, ISS
- TRPM4 (transient receptor potential cation channel subfamily M member 4): involved in, ISS
- KCNQ1 (potassium voltage-gated channel subfamily Q member 1): involved in, IMP PMID:19646991
- ADM (adrenomedullin): involved in, IDA PMID:18434369; IBA

Genes annotated directly: involved in, IEA (7):
- AVPR1A (arginine vasopressin receptor 1A)
- GCH1 (GTP cyclohydrolase 1)
- NMU (neuromedin U)
- PTPN1 (protein tyrosine phosphatase non-receptor type 1)
- RGS4 (regulator of G protein signaling 4)
- SLC1A1 (solute carrier family 1 member 1)
- TACR3 (tachykinin receptor 3)

Further genes annotated to more specific terms (2):
ADRB1, TPM1

GO term: positive regulation of heart rate
Any process that activates or increases the frequency or rate of heart contraction.
Identifier: GO:0010460
Parent terms: is a regulation of heart rate; is a positive regulation of heart contraction
Child terms with annotated genes: positive regulation of heart rate by epinephrine-norepinephrine (2); positive regulation of heart rate by epinephrine (1)
